Dehydroxymethylepoxyquinomicin
Homo sapiens, DSigDB

Evidence: ChEMBL activity

Targets (2):
- NFKB1 (nuclear factor kappa B subunit 1)
- RELA (RELA proto-oncogene, NF-kB subunit)
